L-xylulose reductase (NADPH) activity
Mus musculus, Gene Ontology annotations

Catalysis of the reaction: NADP+ + xylitol = L-xylulose + H+ + NADPH.

Identifier: GO:0050038
Parent terms: is a oxidoreductase activity, acting on the CH-OH group of donors, NAD or NADP as acceptor
Aspect: molecular function
Evidence codes: IBA biological aspect of ancestor; IDA direct assay; IEA electronic annotation; ISO sequence orthology

Genes annotated directly (2):
- Cbr2 (carbonyl reductase 2): enables, IBA
- Dcxr (dicarbonyl L-xylulose reductase): enables, IDA PMID:11882650; IDA (part of D-glucuronate catabolic process) PMID:11882650; IEA; IBA; 2 more
